combined oxidative phosphorylation deficiency 23
Homo sapiens, Rat Genome Database disease ontology annotations

A combined oxidative phosphorylation deficiency characterized by early childhood onset of hypertrophic cardiomyopathy and/or neurologic symptoms, including hypotonia and delayed psychomotor development that has material basis in homozygous or compound heterozygous mutation in the GTPBP3 gene on chromosome 19p13.11.

Identifier: DOID:0111500
Synonyms: COMBINED OXIDATIVE PHOSPHORYLATION DEFECT TYPE 23; COXPD23; GTPBP3-related condition; GTPBP3-RELATED DISORDERS
Parent terms: is a autosomal recessive disease; is a combined oxidative phosphorylation deficiency
Evidence codes: IAGP association of genotype and phenotype

Genes annotated directly (1):
- GTPBP3 (GTP binding protein 3, mitochondrial): IAGP from ClinVar; IAGP from OMIM; IAGP from ClinVar PMID:17576681; 3 more
